DNA synthesis involved in UV-damage excision repair
Bos taurus, Gene Ontology annotations

Any DNA synthesis that is involved in UV-damage excision repair.

Identifier: GO:1904161
Synonyms: DNA synthesis involved in UV-damaged DNA endonuclease-dependent excision repair; DNA synthesis involved in UVDE-dependent excision repair; DNA synthesis involved in UVER
Parent terms: is a DNA synthesis involved in DNA repair; part of UV-damage excision repair
Aspect: biological process
Evidence codes: IBA biological aspect of ancestor

Genes annotated directly (1):
- POLD3 (DNA polymerase delta 3, accessory subunit): involved in, IBA
